Organism: Homo sapiens
Source: Harmonizome dataset GAD High Level Gene-Disease Associations (part 1 of 2)
Set type: disease
Association: gene-disease associations curated from genetic association studies
Measurement: genetic association by data aggregation from genome-wide association and other genetic association studies

Genes (3575):
PPARG, APOE, VDR, FTO, MTHFR, ACE, TCF7L2, LPL, ADIPOQ, APOB, ADRB3, ESR1, TNF, IL6, APOC3, CETP, APOA5, LDLR, LEPR, KCNJ11, MC4R, LIPC, CDKAL1, HHEX, SLC30A8,
ADRB2, NOS3, APOA1, CAPN10, UCP2, IRS1, HFE, GCKR, LEP, GCK, FABP2, SERPINE1, PON1, UGT1A1, CDKN2B, COL1A1, PPARGC1A, ENPP1, CDKN2A, CYP2C9, HNF4A, HNF1A, ABCA1, APOA4, GNB3,
LRP5, TGFB1, INSR, UCP3, IL1B, G6PD, AGT, NR3C1, RETN, IGF1, WFS1, PPARA, PTPRD, ESR2, KCNQ1, TNFRSF11B, INSIG2, GSTM1, ABCC8, HLA-DRB1, MTNR1B, GHRL, IDE, HLA-DQB1, LCT,
ABCG8, HTR2C, ADAMTS9, CASR, PRKN, FADS1, UCP1, CYP19A1, LPA, JAZF1, IL1RN, ABO, PAH, TENM4, CYP3A4, AR, GSTT1, BDNF, IRS2, PLG, PCSK9, IL10, ABCG5, CSMD1, AGTR1,
APOC1, FERD3L, ABCB1, NPY, VEGFA, HMGCR, POMC, ADIPOR1, CYP1A1, CALCR, NOTCH2, IL1A, MTRR, ADIPOR2, CYP17A1, MTTP, SCARB1, BBX, LTA, ADRA2A, CYP2D6, CYP3A5, ANXA1, HERPUD1, LIPG,
ZPR1, SLC2A2, SLC22A2, COMT, LARGE1, CELSR2, PTPN1, GALNT2, CYP21A2, DRD2, FADS2, CYP2C19, CDH9, FGB, SLC6A4, F5, PLA2G4A, SGCZ, F2, PPARD, TNFRSF1B, PTH, ABCB11, PCSK1, CRP,
MTR, CNR1, SOD2, GSTP1, TNFSF11, PLIN1, SLC2A1, MC3R, IGF2, DRD4, CTLA4, HTR2A, TPMT, TLR4, CBS, ADRB1, SLC2A9, TNFRSF11A, MTCH2, HLA-DQA1, POU1F1, CYP1A2, ABCG2, SHBG, NRG3,
GRM7, GAD2, CYP7A1, BMP5, BMP2, SQOR, ATP7B, HSD11B1, MLIP, DLG2, GYS1, SREBF1, SLCO1B1, CYP1B1, EPHX1, PIK3C3, HNF1B, PDE4D, SELE, PLTP, NAT2, EXT2, DMRTA1, MEFV, NPAS3,
NEUROD1, ETV5, GLRA3, QKI, PPP3R2, ALK, MYT1L, LCAT, IAPP, IL1R1, KL, OPRM1, ITGB3, ABCB4, DAB1, KLF6, NOX3, LMNA, ALAD, GHR, ANKRD7, AHSG, WRN, SLIT3, VKORC1,
DIO2, IL6R, BCHE, CAT, APOA2, PON2, LIPE, FASLG, FOXC2, ADRA2B, AGER, GDAP1, TOMM40, EDN1, ALDH2, SLC8A1, FHIT, ICAM1, ACADM, TPH2, PITRM1, MRPL50P1, LMO7, CCL2, CNTNAP2,
TPBG, CYP11B2, CPNE4, MAF, CTH, IL4, CYP11A1, GC, LYPLAL1, DCD, FLRT2, HP, MMP9, PPP1R3A, SLC19A1, ANGPTL3, TBL2, SLC10A2, NRXN1, USF1, JRKL, EPAS1, COBL, RUNX2, SLC22A1,
CCND3, ITGA2, MEIS1, HLA-B, PDX1, TYMS, PCDH15, APOC2, KCNMA1, FRZB, FADS3, GRIK2, RDH10, CD36, ADAMTS18, SOST, TSHR, SLC22A3, PTGS2, PCDH7, FMN2, BGLAP, MADD, STAU2, NR1H3,
SLC22A12, CHORDC1, TNFRSF1A, FYN, CCK, LZTS1, PCK1, SLC2A4, TRPC7, FAAH, ALPL, NPY2R, ADCY5, WWOX, MAOA, FSHR, MAN2A1, SLC14A2, DMD, CYBA, COL22A1, PDE10A, NRG1, MYRIP, FLT1,
EXOC4, ANK3, NRXN3, NEUROG3, NQO1, PRICKLE1, SLC6A3, MVK, SOX6, FOXL1, PTPRU, GHSR, LRP1B, OPCML, NR0B2, ASIC2, SERPINA1, ELOVL2, TRHR, DLGAP1, CCDC170, LRRN1, PCAT4, ADGRL2, FAIM2,
THRB, COL27A1, FUT2, PLCL1, NFKB1, PFKP, CDH13, SLC7A9, MRPL51P1, IGFBP3, SPTBN1, TFAP2B, RORA, HMOX1, CTNND2, NOS2, TRPM3, PIK3R1, NELL1, TCN1, GALT, ST8SIA4, VEGFC, SREBF2, ROBO2,
SEMA5A, ASPN, ADH1B, ADAMTS3, MBL2, PTPRT, TLE4, LTBP1, ACP1, PRKCQ, CCR5, UTS2, SAA1, RBMS3, AIM2, CYLC2, TMPRSS6, ADD1, SELP, WNT4, PACRG, SETBP1, PYY, MPHOSPH6, ASTN2,
ACACB, HLA-A, GPC5, ATXN8OS, GCGR, DCC, RGS7, HK2, WDR1, MBP, PLAU, CITED2, APOH, COL11A2, IL12B, FZD1, SLC24A2, ITPK1, KCNH7, IFNG, PPP1R3B, TCN2, NPC1L1, ACADS, GRM1,
FOLH1, DNAH11, SLC2A10, NUDT12, TFR2, KCNIP4, GBA1, SLC3A1, PCDH9, ATF6, F7, MEF2C, CACNA1D, TBX18, RTN4, ELMO1, CYP2E1, LRRTM1, CDH7, ESRRG, CADPS, HNF4G, TBX20, PTPRM, MRPL3,
TRHDE, ICE1, PRKCZ, CFTR, ZNF257, TCF20, MTSS1, IGF1R, CNTN4, CLOCK, BDKRB2, GIPR, LPIN2, DPP6, SATB1, BCL11A, PTH1R, IGF2R, SRD5A2, SYT1, LMX1A, MRPS35P1, MMAB, AFF2, PENK,
NR5A2, HNMT, TH, LRP6, FDFT1, CPVL, AKR1B1, SOD1, ALMS1, DAB2, CRHR1, DRD3, TMEM131L, APOC4, CDH11, CYP2A6, DGCR5, KCNS3, SYNE1, IGFBP1, IL4R, FBXO33, IL12A, AGRP, TSN,
MMP1, FGF10, RFC3, CAPZB, RBP4, GRM8, ANK1, CENPF, RXRG, FBN2, ACAT2, GNRH1, SPP1, GPLD1, SIRT1, CARTPT, FABP3, NPY5R, DPYD, PRL, PAX4, AKT1, FABP1, NXPH1, SPINK1,
CD14, CDH6, HTR7, PVT1, TRPS1, SEC23IP, NYAP2, SOX5, LHCGR, NTRK2, SORT1, ERBB4, PTEN, GGT1, SMARCA4, CALCA, FAH, TOX, ATP2B2, CTNNBL1, PIK3CB, SOCS3, PHTF2, GDF5, CNTN1,
PKHD1, IMPG1, GCG, CYP2C8, LDB2, NPC1, SLC17A1, STS, GSDME, CPN1, BHMT, ACACA, DAOA, SLC37A1, FGA, COL1A2, PMCHL1, NRIP1, VWA8, EMX2, BTNL2, HDAC9, PLA2R1, CTNNA2, GABRB3,
EDN3, NOG, IGFBP2, NPPA, SLC40A1, PTPN3, GMDS, ACSM3, SLC7A8, GH1, STARD13, F13A1, MMP2, MMP3, CACNA2D3, NCAM2, CCNH, RP1, CD109, DBP, CD38, ELL2, DGKB, COL2A1, ANKH,
MC2R, PRDM2, RXRB, HAND1, CLCN7, BMP4, PRKAA2, GNAS, GNRHR, ICOS, PDZK1, CPSF2, CA10, PRLR, CRY2, SP7, TGFB2, MYOM2, CSMD3, ATXN1, SERPINE2, SOX11, PPARGC1B, SEMA6D, TRA,
USP24, NR1H4, TGFBR3, BAZ1B, CCKAR, SMOC2, KLF12, KLF11, FEZ2, LRBA, PCDHA3, PTPRG, CCNG2, AGA, CDK8, IL7, DPP10, LEF1, GHRHR, ITPR1, ROPN1, MKLN1, GPX1, F3, DOK5,
PDCD6IP, SRPK2, PROX1, GRID1, STAT3, MEGF11, CALM1, SRD5A1, CRIPTO, PDE11A, ADAM10, MEPE, PCSK2, PCDH20, MGP, XRCC1, BCL6, ELP4, TMEM258, WIF1, ANAPC4, DCN, CDH23, NCOA3, FBN1,
PGR, VWF, SCNN1A, HACE1, PTHLH, TF, PTPN22, MSRA, NPY1R, LIN7A, SOD3, SORCS2, SORCS3, CDH18, TCIRG1, EEA1, HSPA1B, AQP9, CACNA2D1, CEBPA, CTNNA3, RBFOX1, SYN3, CNTF, ITGBL1,
EDIL3, CHN2, GBA3, PKLR, ONECUT1, VAPA, PRKG1, PRKG2, MMD, PIK3C2B, IRF2BP2, GSK3B, FGF18, VCAM1, OSTF1, MKKS, USH2A, ANGPTL4, DNAH9, SNX19, NEUROD4, TCF7, AMPD1, MAFB, MAP3K7,
FGF2, STK33, PBX4, PBX1, AIRE, NMB, BMP7, MPO, ATOH1, INSIG1, SLC28A3, PDE3B, CTNNB1, TOB1, FABP4, ADH1C, SULT1A1, HSD3B1, SLC16A7, AVEN, CCL5, MYRF, GAA, UGT1A9, UGT1A6,
ADA, ADM, NPPB, ARHGEF3, NETO1, NR3C2, ABCC2, RYR3, SLC22A11, GBE1, MTHFD1, IL12RB2, VIT, RHOBTB1, MSX2, PEPD, MTMR7, TEK, STXBP6, PRKCA, IVNS1ABP, FAS, FAP, EGF, IRAG1,
DLC1, PCK2, PTN, CNTN6, COL13A1, ABCC13, LPIN1, SLC1A3, PROP1, MCHR1, TMOD3, CFH, SEZ6L, ITGA2B, PTPN11, SUGCT, SLC17A3, DKK1, CNR2, ADAM12, PCSK7, MRPL42P4, CASQ1, IL26, SERPINB7,
CPLX2, NOTCH4, RGS6, RGS8, SOS1, ATP10B, VAV3, NRP1, GSTA1, SPMIP4, DOCK1, SULT1E1, PLCL2, RAD54B, LRP4, STIM1, AFG2A, RELN, PROK2, SFRP2, PRDM9, AADAT, IL18, IL15, CRHR2,
DRD1, HSD17B2, RFC4, FASN, FXN, SLC6A14, IL20RA, UGT2B17, IL21R, KLF5, KLF2, RARB, PTGES2, KIAA1958, AUTS2, HSPA1L, MEN1, AHR, FHL2, IRAG2, SV2C, HDAC5, CEBPB, LRPAP1, SMAD3,
HAMP, GNA13, FNDC1, SMYD2, ROR1, NAV3, ZWINT, MAPK14, CYP2B6, SLC24A3, CDH2, CACFD1, PLOD1, PPEF2, FUT9, LDLRAD4, FGF12, FGF14, TRPM6, DLG1, KCNH8, SYTL3, SVIL, HTR4, LHB,
RAB28, ADAM23, PYGM, NTNG1, ZNF407, TCF12, POLB, LPP, KIF11, SNX10, PSAT1, IRX4, IRX3, GHRH, DBH, MANBA, PITX2, ADAMTS13, TP53, SLC27A1, FGF9, SDC2, DGKG, SLC38A4, TRIB3,
RYR2, TENM2, ADCYAP1, RXRA, SCAP, MRPL2P1, SDK2, DPYSL2, PBX3, UTRN, PGBD5, RASSF6, IL6ST, CDC73, BCAT1, DIO1, HJV, FST, TFRC, KYNU, F9, CRH, CUBN, BET1, FOXB1,
TUB, MKI67, HAS3, FGFR1, ARHGEF11, REN, CYLD, HSPH1, ASPH, GABRA6, EML5, ESRRA, MACF1, HSD3B2, CACNA1E, HIF1A, PRKAB2, KCNJ9, CMYA5, OGG1, NCOR2, CCN2, OSBPL3, NME8, ZNF37A,
DUSP12, SQSTM1, CYP4A11, BICC1, PCBD1, AKT2, BLZF1, MITF, PPFIA2, PKP1, BTC, NXPH2, PRICKLE2, AKR1C3, BSND, LRRTM4, ALOX15, LHFPL6, BPGM, SCGN, JAG1, SLC6A2, ALDH7A1, SOX9, INHBA,
PLEKHG1, RIT2, HRH1, PSMA6, MBNL2, NTRK1, DNAJC6, LIPA, TOLLIP, IL1RAPL1, IL15RA, PTPRK, IRF5, PANX1, NRF1, SMARCA2, MRPL1, NR1I2, SUMO4, FARP1, STXBP4, IL2, CENPC, BAZ2B, PDE1C,
MIF, TBX3, A2M, COG6, SEMA3C, MRPL57P6, INSRR, RASAL2, SLC12A2, MRPL49P2, CCR2, NFATC3, SORL1, GLI3, ITPR3, MYO18B, TBC1D8, TBC1D1, MRPS33, GATA3, PPP2R2C, PPP2R2B, PROC, KIF5C, DHFR,
FFAR1, SIM1, SPRY2, CMA1, PANK1, TUBGCP3, BTBD3, NFIB, SLC7A11, ITGA1, CHST8, CPEB3, PSMB2, SYT6, SORBS1, PLA2G7, EPB41L2, SAMSN1, ADCY3, ELAC2, CYFIP1, OSR1, CITED4, MARK3, GPC6,
TRIM4, RGS2, RGS9, NCOA2, NCR3, TLNRD1, IBSP, ATP10D, CTSK, NT5C1B, NTN1, HTR1B, GRIA4, SCUBE1, KCMF1, EXT1, MAOB, CD58, LRP2, LRP1, STIM2, CHRNA5, CHRNA7, CHRNA2, FSHB,
LINC00314, CYP24A1, PRDM5, CALB1, CHI3L1, HELZ, FOS, IL13, PINX1, KCNN2, PKIB, CR1L, SORCS1, CCL11, CTCF, ODF1, TMEFF2, DIAPH3, HSD17B1, RFC1, CDH12, HTR1A, MTIF3, ELAPOR1, FEN1,
RIMS1, RIMS2, PCP4, PRSS1, SYNE3, UBL5, STK11, SV2B, EHF, GRB14, BMAL1, POF1B, DNAH10, PART1, SLC13A1, SMAD2, APC, IGFBP4, CLIC5, PCTP, KCNK2, GNA12, BIN1, MRPS27, HS3ST1,
P2RX7, MET, CLPS, GNG4, ACVR2A, ACVR2B, PRNP, MCF2, DEFB112, ABHD5, FZD4, CYP21A1P, SLC27A4, DISC1, ABCA13, HLA-C, SLC7A2, PLOD2, TPK1, CHRM3, MGAT1, SHMT1, NPAS2, FSTL1, TFAM,
KCNJ15, CYP2J2, NOS1, H3-4, CACNA2D4, KIR2DS4, KCNH1, INVS, ADRA1A, RALA, GRIK1, GRIK3, CPT2, PGM1, MMP16, MMP12, DNAH5, DKK2, NRG2, OFCC1, PDE8B, AREG, ACADL, EYA4, CTIF,
GPRC5B, GRM4, ITPA, MAP3K2, DGKH, CNDP1, STRBP, EMCN, ANK2, PMCH, MELK, SH3GL2, RFPL3S, GPA33, FAM9C, IL18R1, VLDLR, MYL4, PLXNA2, MAP2K5, MAP2K4, CREB1, MYO1B, MYO10, SMAD4,
CHD7, TTC8, AVP, ADH7, GRIN2B, DIO3, ACAT1, IL2RA, HLA-DRB5, GNAQ, HBB, GPR101, SHB, TCP10L3, STC1, ACVRL1, TRDN, SAXO6, PAEP, G6PC1, BACH2, BACH1, RPS6KA3, TGFBR2, TJP2,
TLK1, ADAMTSL1, TNFAIP6, CA8, FBLN5, VAMP1, PECAM1, VRK1, GYPA, GYPC, SSTR3, ATP1B1, GRIA1, HLA-DPB1, BCL7B, GCSH, ZNF43, MEF2D, TTN, KCNJ6, MUC5B, LMO4, CPT1A, CPT1B, UMOD,
ATXN2, PZP, PKD1L2, TNKS, FOXA2, PCDHB2, NBEA, UGT1A7, CCN4, IL22RA2, ENPEP, ALOX12, FBXL7, COLEC10, AKAP13, EGFR, MAPRE2, NR1H2, HTR6, RAP1GDS1, CYP11B1, INHBB, OSBPL1A, SMARCAD1, AGTR2,
ENPP4, FOLR1, CAMK4, HRH2, HRH3, GGCX, GJA4, NTRK3, AKAP6, NCSTN, ADAM30, SCARA3, TAS2R38, ZDHHC14, PRKAG2, PTER, RBBP5, GABRB2, CDC7, ACHE, EIPR1, TLE1, MBD5, SLC25A13, STAR,
IRF2, ZBTB18, RHOBTB3, AGL, PIK3CA, GAS7, SP140, ARHGAP1, MAPKAP1, DSCAML1, CYP3A7, ZIC3, AMPH, CDK4, PRKCH, PRKCB, SYK, TLR2, RUNX1, PLCB4, SEMA3E, ADGRB3, SLC12A3, ORC4, CNTFR,
TACR3, SASH1, C3, C5, NFKBIA, PTS, GPR85, MGC12916, SRGAP1, CSF2, CNTN5, POU2F1, NDN, ALOX5, GPM6A, CCND1, LAMA2, F8, HTR3A, SH3BP4, SH3BP5, UGT2B7, THBS2, TOP1, NUTF2,
SDCBP2, TMPRSS2, CHUK, GRID2, SLC2A6, CREBBP, MLN, DPP4, KCNQ5, KIR2DL3, ADGRG6, PIP5K1A, COL24A1, CAPN9, CLDN16, C1GALT1, ARVCF, AVPR1A, HPS4, ETFDH, DDC, STAT1, PDE4B, BMPR1A, ALDOB,
TMOD2, MEGF10, NFIA, CHST2, CHST6, CPEB4, CPEB2, CALM2, DLGAP2, GCNT2, PDK4, ALPI, SLC18A1, LIF, SYT4, MARCO, CNGB1, UNC5C, UNC5D, CCP110, ALOX12B, EPB41L3, AGXT, ADAM17, ADAM19,
SHANK2, DIAPH2, WNT10B, CDC42EP3, ADCY9, XRCC2, MEIS2, KCNA3, KCNA1, OPTN, CYFIP2, BCL9, BCL2, CLMP, ELP3, ZNF415, ACTN3, RAB6B, ADGRL3, NOTCH1, QPCT, TPD52L1, EFCAB11, H6PD, STOM,
GPC4, ALDH3A2, PAM, THRA, EIF4EBP1, FAT3, BCL2L11, ALDH1B1, LHX5, SLC38A6, SDCCAG8, NCOA1, NCOA6, STARD3NL, GUCY1B2, ERG, FBN3, BTG3, HOXA4, ATP10A, CTSC, DLX2, DLX3, INPP1, NTN4,
KIFC3, CRADD, HS6ST3, HTR1D, CHST11, SCNN1B, PPID, FGF1, AMH, EPHA4, EPHA3, EPHA2, COL9A3, COL9A1, BBOX1, SLC4A4, SLC4A7, ITGB1, ITGB2, ITGB6, CLYBL, GADD45G, ZNF277, CCKBR, IFNB1,
MAPT, MSR1, HK1, PDHX, CHRNA4, CHRNA6, CHRNA3, CHRNA9, LINC00310, CDCA7, KLK3, SST, NTF3, SLCO1A2, MAD2L1, BMPER, GLO1, SFRP1, SFRP4, KLK14, NFKB2, ADARB2, CER1, IMMP2L, NFATC1,
PCDH10, KISS1, CHSY1, CHI3L2, RBAK, ISL1, MS4A2, MAPK3, SERPINA3, LRRN3, AGXT2, CDYL, RPS24, DRD5, HESX1, UBE2G2, WDR3, CHRAC1, HSD17B3, HSD17B4, PARD3, IL33R, TNFRSF21, ZFHX2, ERCC2,
ERCC3, PFKM, PFKL, ZFPM2, NPHS1, SLC6A13, SLC11A1, CHM, CAMTA1, SULT2A1, HAVCR1, HOXD9, KRAS, ADAM7, SCD, IGFALS, CAMK2D, CAMK2B, JAK2, KLF7, KLF4, RARA, F12, SCML4, CXCR4,
HHLA2, AQP7, ADORA3, FTH1, PAWR, SLCO2A1, KLHL1, DDB2, HDAC4, TM7SF3, EPB41L4A, MAN1A1, SYN2, GABRB1, SELENOP, TGFA, RGS17, GRIN1, MYO3B, MGRN1, DPT, APP, IGFBP5, CYP2R1, GALK1,
PRKACB, ZNF135, SH3BGR, CCL26, RAP1A, ACOX1, MATN3, EBF2, CRABP2, RPA3, ZNF366, EDNRB, APOD, APOM, REV3L, MRPL48, NDFIP2, STAB2, SOX2-OT, ZP4, DMAC2L, CPE, NGFR, ACAA2, COL11A1,
SMYD3, CIDEA, ROR2, TRRAP, GPR50, SCGB1A1, ACLY, MGST3, VAPB, BPIFA3, FOXO1, PDGFRL, SYCN, IHH, RAB3IL1, IL1RAP, FZD5, FZD6, FZD7, CSF3R, SLC27A5, ALOX5AP, TULP1, TULP4, MC5R,
NSG2, TIMP4, TIMP3, PARL, DDX1, SCN3B, JPH1, PIK3C2G, DLG5, FUT6, STARD4, CHRM2, CHRM1, PPFIBP1, FGF19, IGSF11, APOL3, APOL1, OGA, PDE5A, CHAT, TRPM7, PARP1, BCAS3, CD83,
PPY, SPTLC1, DGAT1, DGAT2, KCNH5, IL10RA, MYCN, TKT, CYP7B1, PTPN2, NNMT, ARRB2, DNAJB9, SLC22A5, INPP5F, TTF2, ANXA5, GRIP1, SLC19A2, NEDD4L, BRAF, TSC1, DDX52, GATB, EGLN3,
DNAH6, DNAH7, WNT9A, TNMD, DTNBP1, WNT5B, IL17B, ASCL1, KIF1B, MAGEC1, ICAM4, GPD2, HMGA2, GIT2, SPARC, DBI, MED6, MMRN1, ADAMTS12, ADAMTS16, RASGRF2, GALNT17, RIOK2, GRM2, TPH1,
TWIST1, MICA, TPO, OSBPL10, FEM1A, MAP3K4, SDC3, SGCD, DGKI, SSH1, NR4A2, EPHB2, POFUT3, PNLDC1, GAD1, OSMR, CHRNA10, CBL, SLC22A4, RPH3A, ITIH4, MAS1, MYL2, STK31, CHRNB3,
CHRNB2, CHRNB4, MAP2K1, ATP2A1, ATP2A3, CYP27B1, HMG20A, HLA-DPA1, CLCN3, MRC1, NMU, PTGS1, BMP6, BMP3, TTC6, GRPEL1, CYP26A1, DAAM2, CNOT6L, PRKAA1, DDX27, RNF8, ACTR3, CDKN1C, IGFBP6,
SHH, UVRAG, ANKK1, CX3CR1, ATP8B1, ATP8B4, STC2, TRIM44, NEB, DTNB, CRIPT, KLKB1, CPB2, KCNE1, KCNE4, SERPINF1, MTAP, RPS6KA2, ALCAM, TPM1, ETFA, TGFBR1, TDRKH, PER2, EIF4G3,
HPGD, CACNB2, ATF2, B3GALT2, GFPT1, TRA2B, SARDH, IRS4, FGFR2, CXCL8, CRIM1, ARHGEF12, ARSA, HEXA, TGFB3, BORCS5, TGFBI, NR2C2, SNTB1, WASF3, KCNMB1, SNAP25, SSTR2, FABP6, GABRA4,
GABRA2, GRIA2, DOCK4, MUSK, PALD1, RAF1, KMT2C, KMT2E, LRPPRC, FDPS, GDNF, CBLB, NOL4, NUDT6, MEF2A, EPHX2, CACNA1C, SLC15A2, PAX7, PAX6, PAX8, ZNF106, OSBPL9, OSBPL6, LARS2

Gene list: metabolic
